apoptotic DNA fragmentation (GO:0006309)
Danio rerio, FishEnrichr library GO Biological Process GeneRIF Predicted zscore

Set type: genes predicted for the term from their co-expression with genes already linked to it

Genes (33):
arf1 aspm cd2ap cdc25b cdh1 cnp ctsk edem1 ehd1b entpd1 fn1a grna havcr1 ifi30a llgl2 lyn m6pr mdm2 mmp14b mpeg1.1 msna nsmaf nusap1 pitpnaa piwil2
ponzr1 ptpn6 rac1a rgs2 rnf213a sqstm1 tjp3 tor1
